Organism: Homo sapiens
Source: miEAA, miRPathDB GO Biological process mature

microRNAs (5):
hsa-miR-1-3p, hsa-miR-106b-5p, hsa-miR-17-5p, hsa-miR-20b-5p, hsa-miR-93-5p

microRNA set: Golgi organization
